GO term: methylosome
Species: Rattus norvegicus
Database: Gene Ontology annotations
Description: A large (20 S) protein complex that possesses protein arginine methyltransferase activity and modifies specific arginines to dimethylarginines in the arginine- and glycine-rich domains of several spliceosomal Sm proteins, thereby targeting these proteins to the survival of motor neurons (SMN) complex for assembly into small nuclear ribonucleoprotein (snRNP) core particles. Proteins found in the methylosome include the methyltransferase JBP1 (PRMT5), pICln (CLNS1A), MEP50 (WDR77), and unmethylated forms of SM proteins that have RG domains.
Identifier: GO:0034709
Synonyms: 20S methylosome; 20S methyltransferase complex
Parent terms: is a methyltransferase complex; part of cytoplasm
Aspect: cellular component
Evidence codes: IBA biological aspect of ancestor; IEA electronic annotation; ISO sequence orthology; ISS sequence or structural similarity

Genes annotated directly (7):
- Clns1a (chloride nucleotide-sensitive channel 1A): part of, IEA; ISS; ISO
- Riok1 (RIO kinase 1): part of, IEA; ISO
- Snrpb (small nuclear ribonucleoprotein polypeptides B and B1): part of, ISS; IEA; ISO
- Wdr77 (WD repeat domain 77): part of, ISS; IBA; IEA; ISO
- Prmt1 (protein arginine methyltransferase 1): part of, ISS; ISO
- Snrpf (small nuclear ribonucleoprotein polypeptide F): part of, IEA; ISO
- Prmt5 (protein arginine methyltransferase 5): part of, IEA; ISO

Genes annotated directly: part of, ISO (9):
- Snrpe (small nuclear ribonucleoprotein polypeptide E)
- Snrpgl1 (small nuclear ribonucleoprotein polypeptide G like 1)
- Snrpg (small nuclear ribonucleoprotein polypeptide G)
- Snrpd1 (small nuclear ribonucleoprotein D1 polypeptide)
- Coprs (coordinator of PRMT5 and differentiation stimulator)
- Erh (ERH, mRNA splicing and mitosis factor)
- Snrpd2 (small nuclear ribonucleoprotein D2 polypeptide)
- Snrpepl2 (small nuclear ribonucleoprotein polypeptide E like 2)
- Snrpd3 (small nuclear ribonucleoprotein D3 polypeptide)
